Gene set: Blast Crisis
Species: Homo sapiens
Database: Harmonizome dataset HuGE Navigator Gene-Phenotype Associations
Set type: phenotype
Association: gene-phenotype associations by automated GWAS curation
Measurement: genetic association by text-mining

Genes (21):
- ABL1 (ABL proto-oncogene 1, non-receptor tyrosine kinase)
- ASXL1 (ASXL transcriptional regulator 1)
- CBL (Cbl proto-oncogene)
- CBLB (Cbl proto-oncogene B)
- CEBPA (CCAAT enhancer binding protein alpha)
- CXCL12 (C-X-C motif chemokine ligand 12)
- DNMT3A (DNA methyltransferase 3 alpha)
- EZH2 (enhancer of zeste 2 polycomb repressive complex 2 subunit)
- FLT3 (fms related receptor tyrosine kinase 3)
- GATA2 (GATA binding protein 2)
- IDH1 (isocitrate dehydrogenase (NADP(+)) 1)
- IDH2 (isocitrate dehydrogenase (NADP(+)) 2)
- JAK2 (Janus kinase 2)
- KIT (KIT proto-oncogene, receptor tyrosine kinase)
- KMT2A (lysine methyltransferase 2A)
- MPL (MPL proto-oncogene, thrombopoietin receptor)
- NPM1 (nucleophosmin 1)
- NRAS (NRAS proto-oncogene, GTPase)
- RUNX1 (RUNX family transcription factor 1)
- TET2 (tet methylcytosine dioxygenase 2)
- WT1 (WT1 transcription factor)
